pyrimidine nucleobase biosynthetic process
Canis lupus familiaris, Gene Ontology annotations

The chemical reactions and pathways resulting in the formation of pyrimidine nucleobases, 1,3-diazine, organic nitrogenous bases.

Identifier: GO:0019856
Synonyms: pyrimidine base anabolism; pyrimidine base biosynthesis; pyrimidine base biosynthetic process; pyrimidine base formation; pyrimidine base synthesis
Parent terms: is a pyrimidine nucleobase metabolic process; is a nucleobase biosynthetic process; is a pyrimidine-containing compound biosynthetic process
Child terms with annotated genes: 'de novo' pyrimidine nucleobase biosynthetic process (6)
Aspect: biological process
Evidence codes: IBA biological aspect of ancestor; IEA electronic annotation

Genes annotated directly (3):
- CTPS1 (CTP synthase 1): involved in, IBA; IEA
- CTPS2 (CTP synthase 2): involved in, IBA; IEA
- UMPS (uridine monophosphate synthetase): involved in, IBA; IEA

Further genes annotated to more specific terms (5):
- CAD (carbamoyl-phosphate synthetase 2, aspartate transcarbamylase, and dihydroorotase)
- CMPK1 (cytidine/uridine monophosphate kinase 1)
- CPS1 (carbamoyl-phosphate synthase 1)
- DHODH (dihydroorotate dehydrogenase (quinone))
- MTOR (mechanistic target of rapamycin kinase)
